PKCD/Prkcd
Mus musculus, PTMsigDB

Category: kinase substrate sites curated by PhosphoSitePlus

Substrates and sites (15):
- G6pd2 (glucose-6-phosphate dehydrogenase 2): T10
- Hnrnpk (heterogeneous nuclear ribonucleoprotein K): S302
- Hspb1 (heat shock protein family B (small) member 1): S15; S86
- Irs1 (insulin receptor substrate 1): S318
- Mapk8 (mitogen-activated protein kinase 8): S129
- Ncf4 (neutrophil cytosolic factor 4): T154
- Nfe2l2 (nuclear factor, erythroid derived 2, like 2): S40
- Nlrc4 (NLR family, CARD domain containing 4): S533
- P10853: S14
- Prkcd (protein kinase C, delta): S643
- Prkcg (protein kinase C, gamma): T514
- Pxn (paxillin): T572
- Stat3 (signal transducer and activator of transcription 3): S727
- Trp53 (transformation related protein 53): S18
- Ywhaz (tyrosine 3-monooxygenase/tryptophan 5-monooxygenase activation protein, zeta polypeptide): S58
